Set: T cell homeostasis (GO:0043029)
Species: Danio rerio
Database: FishEnrichr library GO Biological Process GeneRIF Predicted zscore
Set type: genes predicted for the term from their co-expression with genes already linked to it

Genes (63):
pdcd4b asic1a flot1a gnb5b slc17a7a chn1 pak1 opn4.1 zic1 hsp90aa1.2 opn1lw2 six7 gnb1a guca1ab.1 zic2a npas4a llgl1 six3b fscn1a clstn1 vamp2 gatd3l lhx9 gpr151 celf2
apc kif5aa robo3 islr2 atp6v1aa olfm1b rbp3 atp6v0cb fus rhol map1b prnpa eomesa nav3 nme2a zic3 foxo6a nrxn2a elavl4 sim1a pdha1b msi2b hs3st3l camk1gb inab
rac3b opn1lw1 sema6d npas4l ptmaa rho appa cdk5r1b slit1a elovl4b inhbb kidins220b nsfa
